Organism: Homo sapiens
Source: MSigDB 2026.2.Hs, GO biological process

Members (21):
- BTBD18 (BTB domain containing 18)
- BRDT (bromodomain testis associated)
- DNMT3L (DNA methyltransferase 3 like)
- SLC25A31 (solute carrier family 25 member 31)
- BRCA2 (BRCA2 DNA repair associated)
- HSF2BP (heat shock transcription factor 2 binding protein)
- ING2 (inhibitor of growth family member 2)
- SYCP3 (synaptonemal complex protein 3)
- MEIOB (meiosis specific with OB-fold)
- CCNA1 (cyclin A1)
- SLC2A8 (solute carrier family 2 member 8)
- DDX4 (DEAD-box helicase 4)
- FOXJ3 (forkhead box J3)
- MOV10L1 (Mov10 like RNA helicase 1)
- MYBL1 (MYB proto-oncogene like 1)
- TDRD9 (tudor domain containing 9)
- ZSCAN21 (zinc finger and SCAN domain containing 21)
- MEIOC (meiosis specific with coiled-coil domain)
- FOXJ2 (forkhead box J2)
- DMC1 (DNA meiotic recombinase 1)
- RPL10L (ribosomal protein L10 like)

Gene list: GOBP_MALE_MEIOSIS_I
male meiosis I
Exact source: GO:0007141
